# Transmembrane protein: ER

Organism: Caenorhabditis elegans
Source: WormCat

Genes (24):
perm-3, tram-1, F25H2.4, emc-6, use-1, erp-44.3, serp-1.2, emc-5, emc-3, sca-1, erp-44.1, C47E12.3, emc-2, Y43F8C.7, ostd-1, F09E5.11, serp-1.1, F10C2.5, ZC506.1, M176.4, C35D10.1, erp-44.2, emc-1, manf-1
